melanoma
Homo sapiens, DisGeNET, curated associations

UMLS: C0025202
Class: Neoplastic Process

Associated genes (248):
- BRAF (B-Raf proto-oncogene, serine/threonine kinase): score 1.00; CGI, CTD, UNIPROT; 24 papers
- CDKN2A (cyclin dependent kinase inhibitor 2A): score 0.80; CGI, CTD, GENOMICS_ENGLAND, UNIPROT; 2 papers
- HRAS: score 0.80; CGI, CTD, UNIPROT; 1 papers
- PTEN: score 0.80; CGI, CTD, GENOMICS_ENGLAND, UNIPROT; 5 papers
- CDK4: score 0.70; CGI, GENOMICS_ENGLAND; 0 papers
- ERBB4: score 0.70; CGI, CTD; 1 papers
- GNA11: score 0.70; CGI, CTD; 1 papers
- GNAQ: score 0.70; CGI, CTD; 1 papers
- MITF: score 0.70; CGI, CTD; 1 papers
- NRAS: score 0.70; CGI, CTD; 6 papers
- MAP2K1: score 0.70; CGI, CTD; 1 papers
- STK11: score 0.70; CGI, UNIPROT; 0 papers
- TERT: score 0.70; CTD, GENOMICS_ENGLAND; 2 papers
- TP53: score 0.70; CGI, CTD; 4 papers
- BAP1: score 0.70; CGI, GENOMICS_ENGLAND; 0 papers
- MAP2K2: score 0.67; CGI, CTD; 1 papers
- NF1: score 0.60; CGI, CTD; 2 papers
- RAC1: score 0.60; CGI, CTD; 1 papers
- PPP6C: score 0.54; CGI, CTD; 1 papers
- PARP1: score 0.50; CTD; 1 papers
- AKT1 (AKT serine/threonine kinase 1): score 0.50; CGI; 0 papers
- ATM: score 0.50; CTD; 1 papers
- BRCA2: score 0.50; UNIPROT; 0 papers
- CTNNB1: score 0.50; CGI; 0 papers
- ERCC2: score 0.50; CGI; 0 papers
- KIT (KIT proto-oncogene, receptor tyrosine kinase): score 0.50; CGI; 0 papers
- MC1R: score 0.50; CTD; 3 papers
- MDM2: score 0.50; CTD; 1 papers
- MTAP: score 0.50; CTD; 1 papers
- PIK3CA: score 0.50; CGI; 0 papers
- RAF1: score 0.50; CGI; 0 papers
- TYR (tyrosinase): score 0.50; CTD; 4 papers
- XPC: score 0.50; CGI; 0 papers
- TRRAP: score 0.50; CGI, CTD; 1 papers
- SLC45A2: score 0.50; CTD; 2 papers
- PDGFRA: score 0.49; CGI; 0 papers
- CASP8: score 0.47; CTD; 2 papers
- POT1: score 0.47; CTD; 1 papers
- ERCC4: score 0.45; CGI; 0 papers
- FTO: score 0.44; CTD; 1 papers
- ERCC5 (ERCC excision repair 5, endonuclease): score 0.43; CGI; 0 papers
- SDHD: score 0.43; CTD; 1 papers
- DDB2: score 0.42; CGI; 0 papers
- ERCC3: score 0.42; CGI; 0 papers
- MX2: score 0.41; CTD; 1 papers
- XPA: score 0.41; CGI; 0 papers
- CCND1: score 0.40; CGI; 0 papers
- CDK2 (cyclin dependent kinase 2): score 0.40; CTD; 1 papers
- CSF2: score 0.40; CTD; 1 papers
- CTLA4: score 0.40; CTD; 1 papers
- E2F1: score 0.40; CTD; 2 papers
- MLANA: score 0.40; CTD; 1 papers
- FLT1: score 0.40; CTD; 1 papers
- IFNA1: score 0.40; CTD; 7 papers
- IFNA2: score 0.40; CTD; 18 papers
- IFNB1: score 0.40; CTD; 2 papers
- IFNG (interferon gamma): score 0.40; CTD; 1 papers
- IL2: score 0.40; CTD; 22 papers
- LGALS3: score 0.40; CTD; 1 papers
- MAGEA1: score 0.40; CTD; 1 papers
- MET: score 0.40; CTD; 1 papers
- MELTF: score 0.40; CTD; 1 papers
- PDCD1: score 0.40; CTD; 1 papers
- POMC: score 0.40; CTD; 1 papers
- PPARG: score 0.40; CTD; 2 papers
- PTGS2: score 0.40; CTD; 3 papers
- RET (ret proto-oncogene): score 0.40; CGI; 0 papers
- S100A4: score 0.40; CTD; 1 papers
- PMEL: score 0.40; CTD; 1 papers
- TLR4: score 0.40; CTD; 1 papers
- TNF: score 0.40; CTD; 4 papers
- TYRP1: score 0.40; CTD; 1 papers
- VEGFC: score 0.40; CTD; 1 papers
- AKT3: score 0.40; UNIPROT; 0 papers
- HPSE: score 0.40; CTD; 1 papers
- PRAME: score 0.40; CTD; 1 papers
- ABCB5: score 0.40; CTD; 1 papers
- ALK (ALK receptor tyrosine kinase): score 0.39; CGI; 0 papers
- TNC (tenascin C): score 0.39; CTD; 1 papers
- KLRK1 (killer cell lectin like receptor K1): score 0.39; CTD; 1 papers
- CRYBG1: score 0.38; CTD; 1 papers
- FASLG: score 0.38; CTD; 1 papers
- ASIP (agouti signaling protein): score 0.38; CTD; 3 papers
- AURKA: score 0.38; CTD; 1 papers
- ALDH1A1: score 0.37; CTD; 1 papers
- ARNT: score 0.37; CTD; 1 papers
- HDAC6: score 0.37; CTD; 1 papers
- CUX1: score 0.36; CGI; 0 papers
- MMP8: score 0.36; CTD; 1 papers
- XRCC3: score 0.36; CTD; 1 papers
- GDF15: score 0.36; CTD; 1 papers
- APEX1: score 0.35; CTD; 1 papers
- ERCC1: score 0.35; CTD; 1 papers
- SETDB1 (SET domain bifurcated histone lysine methyltransferase 1): score 0.35; CTD; 1 papers
- EPO (erythropoietin): score 0.34; CTD; 1 papers
- PTK2B: score 0.34; CTD; 1 papers
- FASN: score 0.34; CTD; 3 papers
- PAK1: score 0.34; CGI; 0 papers
- RAP1GAP (RAP1 GTPase activating protein): score 0.34; CTD; 2 papers
- ROS1: score 0.34; CTD; 1 papers
- PHGDH: score 0.34; CTD; 1 papers
- LXN: score 0.34; CTD; 1 papers
- CSF3: score 0.33; CTD; 2 papers
- EPOR: score 0.33; CTD; 1 papers
- GRIN2A: score 0.33; CTD; 1 papers
- RASA2: score 0.33; CTD; 2 papers
- SLC5A5: score 0.33; CTD; 1 papers
- SYK: score 0.33; CTD; 1 papers
- TFPI2: score 0.33; CTD; 1 papers
- GAB2: score 0.33; CTD; 1 papers
- NDRG1: score 0.33; CTD; 1 papers
- STAG2: score 0.33; CGI; 0 papers
- CAPN1: score 0.32; CTD; 1 papers
- EP300 (EP300 lysine acetyltransferase): score 0.32; CTD; 1 papers
- GLO1: score 0.32; CTD; 1 papers
- GRM3: score 0.32; CTD; 2 papers
- NF2: score 0.32; UNIPROT; 0 papers
- PPARD (peroxisome proliferator activated receptor delta): score 0.32; CTD; 1 papers
- PRDX2: score 0.32; CTD; 1 papers
- JMJD6: score 0.32; CTD; 1 papers
- SUZ12: score 0.32; CTD; 1 papers
- STX17: score 0.32; CTD; 1 papers
- FAT4: score 0.32; CTD; 1 papers
- MIR340: score 0.32; CTD; 1 papers
- ABL1: score 0.31; UNIPROT; 0 papers
- ACVR1: score 0.31; UNIPROT; 0 papers
- ALDH1A3: score 0.31; CTD; 1 papers
- CASP10: score 0.31; CTD; 1 papers
- CLU (clusterin): score 0.31; CTD; 1 papers
- CST6: score 0.31; CTD; 1 papers
- CTH: score 0.31; CTD; 1 papers
- HSPA1A: score 0.31; CTD; 1 papers
- MAP3K5: score 0.31; CTD; 1 papers
- MAP3K9: score 0.31; CTD; 1 papers
- MYO7A: score 0.31; CTD; 1 papers
- PAX4: score 0.31; CTD; 1 papers
- PLCB4: score 0.31; CTD; 1 papers
- RAC2: score 0.31; CTD; 1 papers
- RPS3: score 0.31; CTD; 1 papers
- SIPA1: score 0.31; CTD; 1 papers
- SYT4: score 0.31; CTD; 1 papers
- CUL3: score 0.31; CTD; 1 papers
- RIN1: score 0.31; CTD; 1 papers
- MAGEC1: score 0.31; CTD; 1 papers
- HOXB13: score 0.31; CTD; 1 papers
- STIP1: score 0.31; CTD; 1 papers
- IL1RAPL1: score 0.31; CTD; 1 papers
- KDM1A: score 0.31; CTD; 1 papers
- ASF1A: score 0.31; CTD; 1 papers
- SLC17A5: score 0.31; CTD; 1 papers
- TNFRSF19: score 0.31; CTD; 1 papers
- WFDC1: score 0.31; CTD; 1 papers
- BATF2 (basic leucine zipper ATF-like transcription factor 2): score 0.31; CTD; 1 papers
- ARL2 (ARF like GTPase 2): score 0.30; CTD; 1 papers
- MRPL49 (mitochondrial ribosomal protein L49): score 0.30; CTD; 1 papers
- CBS: score 0.30; CTD; 1 papers
- CDKN1C: score 0.30; CTD; 1 papers
- CLNS1A: score 0.30; CTD; 1 papers
- COL2A1: score 0.30; CTD; 1 papers
- CP: score 0.30; CTD; 1 papers
- CYP1B1: score 0.30; CTD; 1 papers
- DCC: score 0.30; CTD; 1 papers
- DLG2: score 0.30; CTD; 1 papers
- DSC1: score 0.30; CTD; 1 papers
- EDA: score 0.30; CTD; 1 papers
- EPB41: score 0.30; CTD; 1 papers
- F2RL1: score 0.30; CTD; 1 papers
- HDAC2: score 0.30; CTD; 1 papers
- HOXA9: score 0.30; CTD; 1 papers
- HOXD12 (homeobox D12): score 0.30; CTD; 1 papers
- IFNA5: score 0.30; CTD; 1 papers
- INCENP: score 0.30; CTD; 1 papers
- KLRB1: score 0.30; CTD; 1 papers
- MPST: score 0.30; CTD; 1 papers
- MYO1B (myosin IB): score 0.30; UNIPROT; 0 papers
- NFKBIE: score 0.30; CTD; 1 papers
- NPPA: score 0.30; CTD; 1 papers
- PAX6: score 0.30; CTD; 1 papers
- PIP4K2A: score 0.30; CTD; 1 papers
- PTPRK: score 0.30; CTD; 2 papers
- PTPRO: score 0.30; CTD; 1 papers
- SLC6A11: score 0.30; CTD; 1 papers
- SLC15A2: score 0.30; CTD; 1 papers
- UGT2B10: score 0.30; CTD; 1 papers
- SF1: score 0.30; CTD; 1 papers
- MLLT10 (MLLT10 histone lysine methyltransferase DOT1L cofactor): score 0.30; CTD; 1 papers
- CUBN: score 0.30; CTD; 1 papers
- PKMYT1: score 0.30; CTD; 1 papers
- PTER: score 0.30; CTD; 1 papers
- KDM4A: score 0.30; CTD; 1 papers
- BZW1: score 0.30; CTD; 1 papers
- USP6NL (USP6 N-terminal like): score 0.30; CTD; 1 papers
- JAKMIP2: score 0.30; CTD; 1 papers
- REC8: score 0.30; CTD; 1 papers
- RPP38: score 0.30; CTD; 1 papers
- DRAP1: score 0.30; CTD; 1 papers
- RAI1: score 0.30; CTD; 1 papers
- PRSS23: score 0.30; CTD; 1 papers
- KDM4B: score 0.30; CTD; 1 papers
- KDM4C: score 0.30; CTD; 1 papers
- TSPYL4: score 0.30; CTD; 1 papers
- UBR4: score 0.30; UNIPROT; 0 papers
- NPAP1: score 0.30; CTD; 1 papers
- QPCT: score 0.30; CTD; 1 papers
- PPP1R14B: score 0.30; CTD; 1 papers
- CNNM1: score 0.30; CTD; 1 papers
- DNAJC15: score 0.30; CTD; 1 papers
- SAC3D1 (SAC3 domain containing 1): score 0.30; CTD; 1 papers
- RAX: score 0.30; CTD; 1 papers
- HIKESHI: score 0.30; CTD; 1 papers
- LRP1B (LDL receptor related protein 1B): score 0.30; CTD; 1 papers
- WDR74: score 0.30; CTD; 1 papers
- MTPAP (mitochondrial poly(A) polymerase): score 0.30; CTD; 1 papers
- ACER3: score 0.30; CTD; 1 papers
- ECHDC1: score 0.30; CTD; 1 papers
- PCDHB8: score 0.30; CTD; 1 papers
- AKR1B10: score 0.30; CTD; 1 papers
- GOPC: score 0.30; CTD; 1 papers
- GPAM: score 0.30; CTD; 1 papers
- FHIP2A: score 0.30; CTD; 1 papers
- TRAPPC1: score 0.30; UNIPROT; 0 papers
- DNAJC1 (DnaJ heat shock protein family (Hsp40) member C1): score 0.30; CTD; 1 papers
- IQCH: score 0.30; CTD; 1 papers
- EPHX3: score 0.30; CTD; 1 papers
- ADAMTS20: score 0.30; CTD; 1 papers
- SLC35G2: score 0.30; CTD; 1 papers
- C11orf68: score 0.30; CTD; 1 papers
- EIF1AD: score 0.30; CTD; 1 papers
- TMEM132B: score 0.30; CTD; 1 papers
- DDIT4L: score 0.30; CTD; 1 papers
- NUS1: score 0.30; CTD; 1 papers
- CPT1C: score 0.30; CTD; 1 papers
- ZNF831 (zinc finger protein 831): score 0.30; CTD; 1 papers
- CCDC63: score 0.30; CTD; 1 papers
- CDC50B (cell division cycle 50 P4-ATPase accessory subunit B): score 0.30; CTD; 1 papers
- GPHA2: score 0.30; CTD; 1 papers
- KHDRBS2: score 0.30; CTD; 1 papers
- ZNF438: score 0.30; CTD; 1 papers
- SLC39A12: score 0.30; CTD; 1 papers
- ARL5B: score 0.30; CTD; 1 papers
- NT5DC1: score 0.30; CTD; 1 papers
- HS3ST5: score 0.30; CTD; 1 papers
- RFX6: score 0.30; CTD; 1 papers
- VGLL2: score 0.30; CTD; 1 papers
- SLC25A45 (solute carrier family 25 member 45): score 0.30; CTD; 1 papers
- CD163L1: score 0.30; CTD; 1 papers
- DCBLD1: score 0.30; CTD; 1 papers
- TAS2R60: score 0.30; CTD; 1 papers
